# Elevated expression in Oocytes (cell type) (part 2 of 2)

Organism: Homo sapiens
Source: Human Protein Atlas

Genes, continued:
- RFESD: (cell type enhanced, 179.6 nCPM)
- ARMC1: (cell type enhanced, 128.9 nCPM)
- NUSAP1: (cell type enhanced, 4.6 nCPM)
- SYCP3: (cell type enhanced, 377.6 nCPM)
- CTCFL: (cell type enhanced, 18.4 nCPM)
- PNPLA6: (cell type enhanced, 96.7 nCPM)
- PLEK2: (cell type enhanced, 41.4 nCPM)
- NPM2: (cell type enhanced, 59.9 nCPM)
- PRKAR1B: (cell type enhanced, 386.8 nCPM)
- C6orf52 (chromosome 6 open reading frame 52): (cell type enriched, 1243.4 nCPM)
- GCNT3: (cell type enhanced, 87.5 nCPM)
- NEUROG1: (cell type enriched, 50.7 nCPM)
- CA10: (cell type enhanced, 658.5 nCPM)
- OR1E1: (cell type enriched, 4.6 nCPM)
- NPAS1: (cell type enhanced, 152.0 nCPM)
- RPL39L: (cell type enhanced, 354.6 nCPM)
- MRM1: (cell type enhanced, 4.6 nCPM)
- ZNF732: (cell type enhanced, 9.2 nCPM)
- POLR3H: (cell type enhanced, 110.5 nCPM)
- MESP1: (cell type enhanced, 170.4 nCPM)
- TKTL1: (group enriched, 437.5 nCPM)
- SNX22: (cell type enhanced, 27.6 nCPM)
- CCNB1IP1: (cell type enhanced, 262.5 nCPM)
- VPS35L: (cell type enhanced, 594.1 nCPM)
- CDC25A: (cell type enhanced, 13.8 nCPM)
- CRYZ: (cell type enhanced, 262.5 nCPM)
- SNX11: (cell type enhanced, 64.5 nCPM)
- SPG21: (cell type enhanced, 327.0 nCPM)
- REXO2: (cell type enhanced, 1068.4 nCPM)
- C11orf98: (cell type enhanced, 4.6 nCPM)
- TGM7: (cell type enhanced, 13.8 nCPM)
- TESMIN: (cell type enhanced, 78.3 nCPM)
- AUNIP: (cell type enhanced, 78.3 nCPM)
- SPR: (cell type enhanced, 73.7 nCPM)
- CFAP96: (group enriched, 170.4 nCPM)
- LDHAL6A: (cell type enriched, 327.0 nCPM)
- ALOXE3: (cell type enriched, 64.5 nCPM)
- DMBX1: (cell type enhanced, 4.6 nCPM)
- ZFP62: (cell type enhanced, 69.1 nCPM)
- COX7A2L: (cell type enhanced, 805.9 nCPM)
- PSMG4: (cell type enriched, 529.6 nCPM)
- FOXR1: (cell type enriched, 529.6 nCPM)
- NDE1: (cell type enhanced, 23.0 nCPM)
- TUBA1C: (cell type enhanced, 810.5 nCPM)
- SYCP2: (cell type enhanced, 142.8 nCPM)
- PSMD10: (cell type enhanced, 156.6 nCPM)
- LIPT2: (cell type enhanced, 36.8 nCPM)
- BCAS2: (cell type enhanced, 409.9 nCPM)
- TCOF1: (cell type enhanced, 161.2 nCPM)
- AK5: (cell type enhanced, 142.8 nCPM)
- SLX9: (cell type enhanced, 175.0 nCPM)
- AURKA: (cell type enhanced, 354.6 nCPM)
- ENSG00000269590: (cell type enhanced, 9.2 nCPM)
- EXOSC7: (cell type enhanced, 128.9 nCPM)
- MMP23B: (cell type enhanced, 4.6 nCPM)
- HOXD9: (cell type enhanced, 13.8 nCPM)
- GCAT (glycine C-acetyltransferase): (cell type enhanced, 211.8 nCPM)
- WEE2: (cell type enriched, 9.2 nCPM)
- RASGEF1A: (cell type enhanced, 13.8 nCPM)
- RPN2: (cell type enhanced, 1128.2 nCPM)
- ISL2: (cell type enhanced, 4.6 nCPM)
- GDPD4: (cell type enhanced, 18.4 nCPM)
- NUP85 (nucleoporin 85): (cell type enhanced, 119.7 nCPM)
- UBE2C (ubiquitin conjugating enzyme E2 C): (cell type enhanced, 497.3 nCPM)
- SURF2: (cell type enhanced, 294.7 nCPM)
- SLC38A8: (cell type enriched, 188.8 nCPM)
- HYLS1: (cell type enhanced, 128.9 nCPM)
- TLE6: (cell type enriched, 138.2 nCPM)
- POLR3G: (cell type enhanced, 50.7 nCPM)
- ADAP1 (ArfGAP with dual PH domains 1): (cell type enhanced, 285.5 nCPM)
- ROBO3: (cell type enhanced, 32.2 nCPM)
- SNAPC2: (cell type enhanced, 64.5 nCPM)
- C10orf95: (cell type enhanced, 46.1 nCPM)
- PRAME: (cell type enhanced, 9.2 nCPM)
- UCHL1: (cell type enriched, 2030.8 nCPM)
- NR1D1: (cell type enhanced, 110.5 nCPM)
- HVCN1: (cell type enhanced, 368.4 nCPM)
- NDC80: (cell type enhanced, 82.9 nCPM)
- UNC13C: (cell type enhanced, 727.6 nCPM)
- ANKRD39: (cell type enhanced, 13.8 nCPM)
- AVEN: (cell type enriched, 428.3 nCPM)
- PSMB7: (cell type enhanced, 584.8 nCPM)
- POLR2K: (cell type enhanced, 396.0 nCPM)
- PITHD1: (cell type enhanced, 336.2 nCPM)
- AKR1B1: (cell type enhanced, 686.2 nCPM)
- DUSP11: (cell type enhanced, 124.3 nCPM)
- IRGM: (cell type enhanced, 9.2 nCPM)
- SHISAL1: (cell type enhanced, 9.2 nCPM)
- ORC5: (cell type enhanced, 128.9 nCPM)
- SGO2 (shugoshin 2): (cell type enhanced, 101.3 nCPM)
- CDK1: (cell type enhanced, 138.2 nCPM)
- RBM46: (group enriched, 133.5 nCPM)
- BYSL: (cell type enhanced, 59.9 nCPM)
- STPG4: (cell type enhanced, 27.6 nCPM)
- CDT1: (cell type enhanced, 36.8 nCPM)
- NLRP11: (cell type enhanced, 27.6 nCPM)
- PRR13: (cell type enhanced, 32.2 nCPM)
- ATP5MF-PTCD1: (cell type enriched, 4.6 nCPM)
- CHRNB4: (group enriched, 152.0 nCPM)
- TBPL2: (cell type enriched, 101.3 nCPM)
- H4C8 (H4 clustered histone 8): (cell type enhanced, 59.9 nCPM)
- BCAS4: (cell type enhanced, 55.3 nCPM)
- TMEM52: (cell type enhanced, 46.1 nCPM)
- FBXW12: (group enriched, 170.4 nCPM)
- CCDC86: (cell type enhanced, 41.4 nCPM)
- FEN1: (cell type enhanced, 4.6 nCPM)
- DCAF12L2: (cell type enhanced, 4.6 nCPM)
- LHX8: (cell type enriched, 557.2 nCPM)
- MIXL1: (group enriched, 23.0 nCPM)
- CTAG2: (cell type enhanced, 13.8 nCPM)
- OR8A1: (cell type enhanced, 4.6 nCPM)
- AATF: (cell type enhanced, 92.1 nCPM)
- KCNA7: (cell type enhanced, 4.6 nCPM)
- KHDC3L (KH domain containing 3 like, subcortical maternal complex member): (cell type enriched, 64.5 nCPM)
- C19orf67: (group enriched, 4.6 nCPM)
- PPIL1: (cell type enhanced, 87.5 nCPM)
- BMP6: (cell type enhanced, 170.4 nCPM)
- ZNF723: (cell type enhanced, 4.6 nCPM)
- REEP2: (cell type enhanced, 32.2 nCPM)
- CDK7: (cell type enhanced, 175.0 nCPM)
- GINS2: (cell type enhanced, 423.7 nCPM)
- TMEM243: (cell type enhanced, 469.7 nCPM)
- C1orf146: (group enriched, 59.9 nCPM)
- EPCAM: (cell type enhanced, 819.7 nCPM)
- CHEK1: (cell type enhanced, 142.8 nCPM)
- DHX58: (cell type enhanced, 32.2 nCPM)
- NIT1: (cell type enhanced, 165.8 nCPM)
- FAM53B: (cell type enhanced, 4.6 nCPM)
- FAM184B: (cell type enhanced, 165.8 nCPM)
- RBPMS2: (cell type enhanced, 59.9 nCPM)
- MRPL37: (cell type enhanced, 188.8 nCPM)
- BIK (BCL2 interacting killer): (cell type enhanced, 478.9 nCPM)
- CLEC3A: (cell type enhanced, 4.6 nCPM)
- RPP21: (cell type enhanced, 36.8 nCPM)
- GSKIP: (cell type enhanced, 165.8 nCPM)
- BSCL2: (cell type enhanced, 4.6 nCPM)
- COMMD7: (cell type enhanced, 4.6 nCPM)
- NT5C1A: (cell type enhanced, 4.6 nCPM)
- ZNF593OS (ZNF593 opposite strand): (cell type enhanced, 36.8 nCPM)
- VRK1: (cell type enhanced, 345.4 nCPM)
- PCYOX1L: (cell type enhanced, 27.6 nCPM)
- KCNJ6: (cell type enhanced, 128.9 nCPM)
- DHRS12: (cell type enhanced, 23.0 nCPM)
- PATL2: (cell type enhanced, 96.7 nCPM)
- GDI1 (GDP dissociation inhibitor 1): (cell type enhanced, 147.4 nCPM)
- PHACTR3: (cell type enhanced, 152.0 nCPM)
- MGAT5B: (cell type enhanced, 73.7 nCPM)
- USP45: (cell type enhanced, 234.9 nCPM)
- MRPS28: (cell type enhanced, 96.7 nCPM)
- CWC25: (cell type enhanced, 73.7 nCPM)
- GNL2: (cell type enhanced, 152.0 nCPM)
- PSMC3IP: (cell type enhanced, 46.1 nCPM)
- NTAN1: (cell type enhanced, 92.1 nCPM)
- CCDC34: (cell type enhanced, 152.0 nCPM)
- UTP14A: (cell type enhanced, 82.9 nCPM)
- C6orf136: (cell type enhanced, 59.9 nCPM)
- BCORL1: (cell type enhanced, 152.0 nCPM)
- CCDC27: (cell type enhanced, 92.1 nCPM)
- EXOSC9: (cell type enhanced, 101.3 nCPM)
- HEXIM2: (cell type enhanced, 78.3 nCPM)
- HROB: (cell type enhanced, 36.8 nCPM)
- SYT2: (cell type enhanced, 55.3 nCPM)
- ZNF879: (cell type enhanced, 13.8 nCPM)
- KPNA7: (cell type enriched, 713.8 nCPM)
- RAD51AP1: (cell type enhanced, 69.1 nCPM)
- CFAP77: (cell type enhanced, 198.0 nCPM)
- TRAF2: (cell type enhanced, 96.7 nCPM)
- KLHL35: (cell type enhanced, 59.9 nCPM)
- RAB6B: (cell type enhanced, 73.7 nCPM)
- FLYWCH2: (cell type enhanced, 188.8 nCPM)
- NUP62: (cell type enhanced, 4.6 nCPM)
- CEP295: (cell type enhanced, 156.6 nCPM)
- BUB3: (cell type enhanced, 391.4 nCPM)
- PADI6 (peptidyl arginine deiminase 6): (cell type enriched, 82.9 nCPM)
- C1orf74: (cell type enhanced, 4.6 nCPM)
- UTF1: (cell type enhanced, 4.6 nCPM)
- WFIKKN2: (cell type enhanced, 9.2 nCPM)
- RBM42: (cell type enhanced, 193.4 nCPM)
- SYNGR3: (cell type enhanced, 36.8 nCPM)
- MED8: (cell type enhanced, 142.8 nCPM)
- MAP7D3 (MAP7 domain containing 3): (cell type enhanced, 142.8 nCPM)
- SOHLH2: (group enriched, 409.9 nCPM)
- ZNF676: (cell type enhanced, 13.8 nCPM)
- WDR46: (cell type enhanced, 50.7 nCPM)
- SMARCB1: (cell type enhanced, 82.9 nCPM)
- PTGER1: (cell type enhanced, 4.6 nCPM)
- FEZF2: (cell type enhanced, 13.8 nCPM)
- DCUN1D5: (cell type enhanced, 193.4 nCPM)
- NMRK2 (nicotinamide riboside kinase 2): (group enriched, 138.2 nCPM)
- ZNF511 (zinc finger protein 511): (cell type enhanced, 23.0 nCPM)
- C13orf42: (group enriched, 9.2 nCPM)
- NSDHL: (cell type enhanced, 147.4 nCPM)
- H2BC12 (H2B clustered histone 12): (cell type enhanced, 18.4 nCPM)
- FLT3LG: (cell type enhanced, 13.8 nCPM)
- KLHL7: (cell type enhanced, 248.7 nCPM)
- MED19: (cell type enhanced, 193.4 nCPM)
- TMEM69: (cell type enhanced, 193.4 nCPM)
- ATAD3C: (cell type enhanced, 59.9 nCPM)
- AMIGO1: (cell type enhanced, 13.8 nCPM)
- ERAL1: (cell type enhanced, 64.5 nCPM)
- TACC3: (cell type enhanced, 179.6 nCPM)
- ADCY9: (cell type enhanced, 350.0 nCPM)
- ATG3: (cell type enhanced, 327.0 nCPM)
- GDF6: (cell type enhanced, 4.6 nCPM)
- FRG1: (cell type enhanced, 119.7 nCPM)
- ZNF85: (cell type enhanced, 9.2 nCPM)
- PNLDC1: (cell type enriched, 280.9 nCPM)
- HOXA7 (homeobox A7): (cell type enhanced, 92.1 nCPM)
- TPO: (cell type enriched, 87.5 nCPM)
- PSTPIP1 (proline-serine-threonine phosphatase interacting protein 1): (cell type enhanced, 520.4 nCPM)
- GPN1: (cell type enhanced, 73.7 nCPM)
- HOXD1 (homeobox D1): (cell type enhanced, 23.0 nCPM)
- BUB1: (cell type enhanced, 50.7 nCPM)
- UTP4: (cell type enhanced, 133.5 nCPM)
- EIF2B1: (cell type enhanced, 138.2 nCPM)
- CCDC106: (cell type enhanced, 50.7 nCPM)
- TLE7: (cell type enriched, 55.3 nCPM)
- CHTF18: (cell type enhanced, 18.4 nCPM)
- OR2T35: (group enriched, 4.6 nCPM)
- SPC25: (group enriched, 198.0 nCPM)
- DLGAP5: (cell type enhanced, 280.9 nCPM)
- ERCC2: (cell type enhanced, 115.1 nCPM)
- RARRES2: (cell type enhanced, 538.8 nCPM)
- ZNF662: (cell type enhanced, 13.8 nCPM)
- TOMM34: (cell type enhanced, 207.2 nCPM)
- BIRC5: (cell type enhanced, 124.3 nCPM)
- STAG3: (cell type enriched, 1340.1 nCPM)
- CPSF4L: (cell type enhanced, 32.2 nCPM)
- MNS1: (cell type enhanced, 262.5 nCPM)
- TSR2 (TSR2 ribosome maturation factor): (cell type enhanced, 152.0 nCPM)
- RCCD1 (RCC1 domain containing 1): (cell type enhanced, 96.7 nCPM)
- H1-8: (group enriched, 216.4 nCPM)
- EPSTI1: (cell type enhanced, 142.8 nCPM)
- MIS18A (MIS18 kinetochore protein A): (cell type enhanced, 101.3 nCPM)
- RSU1: (cell type enhanced, 419.1 nCPM)
- DUSP22 (dual specificity phosphatase 22): (cell type enhanced, 216.4 nCPM)
- RLIG1 (RNA 5'-phosphate and 3'-OH ligase 1): (cell type enhanced, 156.6 nCPM)
- FOXD1 (forkhead box D1): (cell type enhanced, 9.2 nCPM)
- GMNN: (cell type enhanced, 432.9 nCPM)
- NPM3: (cell type enhanced, 115.1 nCPM)
- ACD: (cell type enhanced, 78.3 nCPM)
- CHRNE: (cell type enhanced, 64.5 nCPM)
- C1orf53 (chromosome 1 open reading frame 53): (cell type enhanced, 64.5 nCPM)
- NUFIP1: (cell type enhanced, 69.1 nCPM)
- SVBP (small vasohibin binding protein): (cell type enhanced, 147.4 nCPM)
- COX4I2: (cell type enhanced, 64.5 nCPM)
- CDK11B: (cell type enhanced, 156.6 nCPM)
- TIMCC (TIM double twin CX3C motif chaperone): (cell type enhanced, 161.2 nCPM)
- ZP4: (cell type enriched, 92.1 nCPM)
- PDCD5: (cell type enriched, 5788.6 nCPM)
- ADAD2: (cell type enhanced, 55.3 nCPM)
- NDUFS3: (cell type enhanced, 179.6 nCPM)
- ZNF560: (cell type enhanced, 50.7 nCPM)
- PPP2R3B: (cell type enhanced, 32.2 nCPM)
- VRTN (vertebrae development associated): (cell type enhanced, 9.2 nCPM)
- SNRPE: (cell type enhanced, 506.6 nCPM)
- SLC10A4: (cell type enhanced, 9.2 nCPM)
- UBXN11: (cell type enhanced, 502.0 nCPM)
- MCM5: (cell type enhanced, 133.5 nCPM)
- TEDC2: (cell type enhanced, 32.2 nCPM)
- PRR23A: (cell type enhanced, 18.4 nCPM)
- FUNDC1: (cell type enhanced, 115.1 nCPM)
- HAGH: (cell type enhanced, 280.9 nCPM)
- PCID2: (cell type enhanced, 303.9 nCPM)
- IK (IK cytokine): (cell type enhanced, 359.2 nCPM)
- RMP24 (ribonuclease MRP subunit p24): (cell type enhanced, 59.9 nCPM)
- DNAJA2 (DnaJ heat shock protein family (Hsp40) member A2): (cell type enhanced, 303.9 nCPM)
- MARCOL: (cell type enhanced, 4.6 nCPM)
- PDCD2L: (cell type enhanced, 156.6 nCPM)
- UBB: (cell type enhanced, 3016.3 nCPM)
- CENPK: (cell type enhanced, 82.9 nCPM)
- LSM6: (cell type enhanced, 308.5 nCPM)
- ZWINT: (cell type enhanced, 138.2 nCPM)
- PSMD6: (cell type enhanced, 345.4 nCPM)
- NUDT11: (cell type enhanced, 13.8 nCPM)
- CLUH: (cell type enhanced, 96.7 nCPM)
- OR51B5: (group enriched, 23.0 nCPM)
- SVOPL: (cell type enhanced, 165.8 nCPM)
- ZP2: (group enriched, 23.0 nCPM)
- GDF9: (group enriched, 184.2 nCPM)
- NOB1: (cell type enhanced, 280.9 nCPM)
- CLMB: (cell type enhanced, 216.4 nCPM)
- IQUB: (cell type enhanced, 119.7 nCPM)
- EBF3: (cell type enhanced, 46.1 nCPM)
- ZNF414: (cell type enhanced, 165.8 nCPM)
- CDC25C (cell division cycle 25C): (cell type enhanced, 50.7 nCPM)
- TOR3A: (cell type enhanced, 161.2 nCPM)
- TMOD1: (cell type enhanced, 170.4 nCPM)
- TAF9B: (cell type enhanced, 82.9 nCPM)
- VPS33B: (cell type enhanced, 4.6 nCPM)
- HAUS8 (HAUS augmin like complex subunit 8): (cell type enhanced, 78.3 nCPM)
- LSM3: (cell type enhanced, 497.3 nCPM)
- ZAR1: (cell type enriched, 115.1 nCPM)
- ATG7: (cell type enhanced, 1418.4 nCPM)
- ESCO2: (cell type enhanced, 336.2 nCPM)
- ZAR1L: (cell type enriched, 55.3 nCPM)
- MAGEB16: (group enriched, 9.2 nCPM)
- TADA1: (cell type enhanced, 46.1 nCPM)
- LYRM9: (cell type enhanced, 9.2 nCPM)
- RBBP7: (cell type enhanced, 327.0 nCPM)
- SNAPIN: (cell type enhanced, 152.0 nCPM)
- TXNDC9 (thioredoxin domain containing 9): (cell type enhanced, 142.8 nCPM)
- SYSRN: (cell type enriched, 41.4 nCPM)
- ASZ1: (cell type enhanced, 9.2 nCPM)
- RAD1: (cell type enhanced, 119.7 nCPM)
- ANKH: (cell type enhanced, 603.3 nCPM)
- SGF29: (group enriched, 359.2 nCPM)
- CHODL (chondrolectin): (cell type enhanced, 69.1 nCPM)
- FDFT1: (cell type enhanced, 152.0 nCPM)
- COPE: (cell type enhanced, 810.5 nCPM)
- EXOSC5: (cell type enhanced, 73.7 nCPM)
- RAD51: (cell type enhanced, 82.9 nCPM)
- LMOD3 (leiomodin 3): (group enriched, 345.4 nCPM)
- NUP93: (cell type enhanced, 230.3 nCPM)
- DUXB: (cell type enhanced, 9.2 nCPM)
- UCMA: (cell type enriched, 156.6 nCPM)
- PCARE: (cell type enhanced, 9.2 nCPM)
- NCAPH (non-SMC condensin I complex subunit H): (cell type enhanced, 73.7 nCPM)
- THRSP: (group enriched, 41.4 nCPM)
- TRIM60: (cell type enhanced, 18.4 nCPM)
- BPGM: (group enriched, 483.5 nCPM)
- STOML2: (cell type enhanced, 331.6 nCPM)
- MYBPC2: (group enriched, 152.0 nCPM)
- NOPCHAP1: (cell type enhanced, 225.6 nCPM)
- SLC25A22: (cell type enhanced, 50.7 nCPM)
- ENSG00000256646: (cell type enhanced, 4.6 nCPM)
- GCNT2 (glucosaminyl (N-acetyl) transferase 2 (I blood group)): (group enriched, 548.0 nCPM)
- CEP72: (cell type enhanced, 23.0 nCPM)
- CCDC167: (cell type enhanced, 211.8 nCPM)
- IL31RA: (cell type enhanced, 4.6 nCPM)
- RUMY4: (cell type enhanced, 4.6 nCPM)
- RUMY3 (RUMY family member 3): (cell type enhanced, 4.6 nCPM)
- ACTL6A: (cell type enhanced, 308.5 nCPM)
- ZSCAN16: (cell type enhanced, 41.4 nCPM)
- ZNF285: (group enriched, 4.6 nCPM)
- SLC25A31: (cell type enhanced, 32.2 nCPM)
- PRIM1: (cell type enhanced, 41.4 nCPM)
- OR7E24: (cell type enriched, 64.5 nCPM)
- ZNF837: (cell type enhanced, 18.4 nCPM)
- CINP: (cell type enhanced, 133.5 nCPM)
- MISO1: (cell type enhanced, 27.6 nCPM)
- B3GNT4: (cell type enriched, 165.8 nCPM)
- GGH: (cell type enhanced, 336.2 nCPM)
- RNF167 (ring finger protein 167): (cell type enhanced, 285.5 nCPM)
- SLC25A38: (cell type enhanced, 73.7 nCPM)
- MOS: (cell type enhanced, 4.6 nCPM)
- COX8C: (cell type enhanced, 96.7 nCPM)
- GDI2: (cell type enhanced, 851.9 nCPM)
- ZNF416: (cell type enhanced, 18.4 nCPM)
- MRPL55: (cell type enhanced, 299.3 nCPM)
- MAP7D2: (cell type enhanced, 230.3 nCPM)
- MAT2B (methionine adenosyltransferase 2 non-catalytic beta subunit): (cell type enhanced, 170.4 nCPM)
- SIGLEC16: (cell type enhanced, 4.6 nCPM)
- UPF3B: (cell type enhanced, 225.6 nCPM)
- PTH2: (cell type enhanced, 9.2 nCPM)
- PTTG1: (cell type enhanced, 336.2 nCPM)
- CDCA7L: (cell type enhanced, 262.5 nCPM)
- ARHGEF33: (cell type enhanced, 46.1 nCPM)
- EN2: (cell type enhanced, 4.6 nCPM)
- CCDC73: (cell type enhanced, 55.3 nCPM)
- ERMARD: (cell type enhanced, 170.4 nCPM)
- PRDM13: (cell type enhanced, 9.2 nCPM)
- TUBB8B: (cell type enhanced, 161.2 nCPM)
- SMN1: (cell type enhanced, 9.2 nCPM)
- MICALL2: (cell type enhanced, 128.9 nCPM)
- SECTM1: (cell type enhanced, 27.6 nCPM)
- AGGF1: (cell type enhanced, 9.2 nCPM)
- ZFAND2A: (cell type enriched, 3863.7 nCPM)
- OR1B1 (olfactory receptor family 1 subfamily B member 1): (cell type enhanced, 4.6 nCPM)
- NKAP: (cell type enhanced, 165.8 nCPM)
- C19orf81: (cell type enhanced, 23.0 nCPM)
- QTGAL: (cell type enhanced, 27.6 nCPM)
- MTFR2: (cell type enriched, 175.0 nCPM)
- PSMA3: (cell type enhanced, 442.1 nCPM)
- NOC4L: (cell type enhanced, 73.7 nCPM)
- CFAP92 (cilia and flagella associated protein 92 (putative)): (cell type enhanced, 87.5 nCPM)
- KCNE5: (cell type enhanced, 4.6 nCPM)
- NLRP8: (cell type enhanced, 9.2 nCPM)
- CKS2: (cell type enhanced, 741.4 nCPM)
- HNF1A: (cell type enhanced, 32.2 nCPM)
- AAAS: (cell type enhanced, 101.3 nCPM)
- GTSF1: (group enriched, 764.4 nCPM)
- SKA3: (cell type enhanced, 27.6 nCPM)
- EIF4ENIF1: (cell type enhanced, 128.9 nCPM)
- CHRNA5 (cholinergic receptor nicotinic alpha 5 subunit): (cell type enhanced, 175.0 nCPM)
- PARL: (cell type enhanced, 142.8 nCPM)
- TLX3: (group enriched, 4.6 nCPM)
- KPNA2: (cell type enhanced, 534.2 nCPM)
- TRMT44: (cell type enhanced, 193.4 nCPM)
- KCNK9: (cell type enhanced, 73.7 nCPM)
- DRG1: (group enriched, 419.1 nCPM)
- ZNF239: (cell type enhanced, 13.8 nCPM)
- OR8G5: (group enriched, 36.8 nCPM)
- PABPN1L: (cell type enriched, 59.9 nCPM)
- EOLA2: (cell type enhanced, 50.7 nCPM)
- PFDN4: (cell type enhanced, 331.6 nCPM)
- PCGF1: (cell type enhanced, 50.7 nCPM)
- ADSL: (cell type enhanced, 41.4 nCPM)
- RIIAD1: (cell type enhanced, 55.3 nCPM)
- TIGD2: (cell type enhanced, 18.4 nCPM)
- RIMKLA: (cell type enhanced, 179.6 nCPM)
- TMEM256: (cell type enhanced, 257.9 nCPM)
- HPF1: (cell type enhanced, 303.9 nCPM)
- DCAF4L2: (group enriched, 23.0 nCPM)
- SUGT1: (cell type enhanced, 350.0 nCPM)
- C15orf61: (group enriched, 414.5 nCPM)
- RPP40: (cell type enhanced, 119.7 nCPM)
- LDOC1: (cell type enhanced, 59.9 nCPM)
- TM2D3: (cell type enhanced, 285.5 nCPM)
- GLRX: (cell type enhanced, 851.9 nCPM)
- RBMX2: (cell type enriched, 405.2 nCPM)
- RSPO2 (R-spondin 2): (cell type enhanced, 188.8 nCPM)
- NLRP13: (cell type enriched, 78.3 nCPM)
- LBHD2: (cell type enhanced, 4.6 nCPM)
- ZNF530: (cell type enhanced, 13.8 nCPM)
- IMMT: (cell type enhanced, 290.1 nCPM)
- GYG1: (cell type enhanced, 1201.9 nCPM)
- ZNF593: (cell type enhanced, 552.6 nCPM)
- LCMT1: (cell type enhanced, 460.5 nCPM)
- DAZL: (cell type enhanced, 46.1 nCPM)
- PDGFRL: (cell type enhanced, 317.8 nCPM)
- SEMA3E: (cell type enhanced, 78.3 nCPM)
- NXT1: (cell type enhanced, 207.2 nCPM)
- CHRNA3: (cell type enhanced, 32.2 nCPM)
- OOSP2: (cell type enriched, 175.0 nCPM)
- NLRP5: (cell type enriched, 165.8 nCPM)
- KRT36: (group enriched, 363.8 nCPM)
- ANXA7: (cell type enhanced, 819.7 nCPM)
- ZNF174: (cell type enhanced, 9.2 nCPM)
- RGS2: (cell type enhanced, 469.7 nCPM)
- ACTL8: (cell type enriched, 497.3 nCPM)
- ASMT: (cell type enhanced, 4.6 nCPM)
- LAMTOR5: (cell type enhanced, 898.0 nCPM)
- CCT2: (cell type enhanced, 598.7 nCPM)
- TIMM8A: (cell type enhanced, 41.4 nCPM)
- PRR36: (cell type enhanced, 18.4 nCPM)
- SCN5A: (cell type enhanced, 27.6 nCPM)
- MCAT: (cell type enhanced, 50.7 nCPM)
- ELOVL3: (cell type enhanced, 18.4 nCPM)
- LYPD1: (cell type enhanced, 175.0 nCPM)
- LRRC17: (cell type enhanced, 64.5 nCPM)
- NEIL3: (cell type enhanced, 18.4 nCPM)
- HMGB3 (high mobility group box 3): (cell type enhanced, 396.0 nCPM)
- EIF4E1B: (cell type enhanced, 92.1 nCPM)
- STIP1: (cell type enhanced, 262.5 nCPM)
- ARX: (cell type enhanced, 27.6 nCPM)
- MRPL22: (cell type enhanced, 239.5 nCPM)
- DPRX: (cell type enhanced, 4.6 nCPM)
- TESC: (cell type enhanced, 271.7 nCPM)
- LTV1: (cell type enhanced, 50.7 nCPM)
- SMS: (cell type enhanced, 1639.4 nCPM)
- CCDC59: (cell type enhanced, 331.6 nCPM)
- MED16: (cell type enhanced, 92.1 nCPM)
- POMZP3 (POM121 and ZP3 fusion): (cell type enhanced, 82.9 nCPM)
- UTP11: (cell type enhanced, 156.6 nCPM)
- COPS4: (cell type enhanced, 184.2 nCPM)
- TMEM60 (transmembrane protein 60): (cell type enhanced, 105.9 nCPM)
- ASPM: (cell type enhanced, 59.9 nCPM)
- RPF1: (cell type enhanced, 211.8 nCPM)
- CDC45: (cell type enhanced, 50.7 nCPM)
- ENSG00000288637: (cell type enhanced, 9.2 nCPM)
- LAD1: (cell type enhanced, 36.8 nCPM)
- TUNAR: (cell type enhanced, 13.8 nCPM)
- CLDN10: (cell type enhanced, 322.4 nCPM)
- SPDYC: (cell type enhanced, 9.2 nCPM)
- ZNF433: (cell type enhanced, 46.1 nCPM)
- LRRN4: (cell type enhanced, 13.8 nCPM)
